microRNA set: indoleamine 2,3-dioxygenase activity (GO:0033754)
Species: Homo sapiens
Database: miEAA, GO Annotations indirect mature

microRNAs (1):
hsa-miR-153-3p
